# proteasome regulatory particle, base subcomplex

Organism: Rattus norvegicus
Source: Gene Ontology annotations
Aspect: cellular component
Evidence codes: IBA biological aspect of ancestor; IEA electronic annotation; ISO sequence orthology

The subcomplex of the proteasome regulatory particle that directly associates with the proteasome core complex.

Genes annotated directly (3):
- Psmd10 (proteasome 26S subunit, non-ATPase 10): part of, ISO
- Psmd5 (proteasome 26S subunit, non-ATPase 5): colocalizes with, IEA | part of, ISO
- Psmd9 (proteasome 26S subunit, non-ATPase 9): colocalizes with, IBA | part of, ISO

Genes annotated directly: part of, IBA (7):
- Psmd2 (proteasome 26S subunit ubiquitin receptor, non-ATPase 2)
- Psmc5 (proteasome 26S subunit, ATPase 5)
- Psmc1 (proteasome 26S subunit, ATPase 1)
- Psmc2 (proteasome 26S subunit, ATPase 2)
- Psmc4 (proteasome 26S subunit, ATPase 4)
- Psmc3 (proteasome 26S subunit, ATPase 3)
- Psmd1 (proteasome 26S subunit, non-ATPase 1)

Identifier: GO:0008540
Parent terms: is a protein-containing complex; part of proteasome regulatory particle
